# Tead1 (TEA domain family member 1)

Organism: Mus musculus
Source: DoRothEA
Confidence scale: A (highest, curated) to E (lowest, predicted from motifs or co-expression)

Confidence C, positive mode of regulation (127):
- Osbpl9 (oxysterol binding protein-like 9)
- Palld (palladin, cytoskeletal associated protein)
- Wwtr1 (WW domain containing transcription regulator 1)
- Cacna2d1 (calcium channel, voltage-dependent, alpha2/delta subunit 1)
- Samd4 (sterile alpha motif domain containing 4)
- Rere (arginine glutamic acid dipeptide (RE) repeats)
- Schip1 (schwannomin interacting protein 1)
- Cast (calpastatin)
- Amotl2 (angiomotin-like 2)
- Capn2 (calpain 2)
- Bcar3 (breast cancer anti-estrogen resistance 3)
- Limch1 (LIM and calponin homology domains 1)
- Mbnl2 (muscleblind like splicing factor 2)
- Rbms1 (RNA binding motif, single stranded interacting protein 1)
- Prkag2 (protein kinase, AMP-activated, gamma 2 non-catalytic subunit)
- Mylk (myosin, light polypeptide kinase)
- Itsn1 (intersectin 1 (SH3 domain protein 1A))
- Fmn2 (formin 2)
- Tmem245 (transmembrane protein 245)
- Inpp4b (inositol polyphosphate-4-phosphatase, type II)
- Kcnma1 (potassium large conductance calcium-activated channel, subfamily M, alpha member 1)
- Pcyt1a (phosphate cytidylyltransferase 1, choline, alpha isoform)
- Nrp2 (neuropilin 2)
- Cnot1 (CCR4-NOT transcription complex, subunit 1)
- Dennd2b (DENN domain containing 2B)
- Rbms3 (RNA binding motif, single stranded interacting protein)
- Sptbn1 (spectrin beta, non-erythrocytic 1)
- Ktn1 (kinectin 1)
- Fto (FTO alpha-ketoglutarate dependent dioxygenase)
- Egfr (epidermal growth factor receptor)
- Tiam2 (T cell lymphoma invasion and metastasis 2)
- Eml1 (echinoderm microtubule associated protein like 1)
- Lamc2 (laminin, gamma 2)
- Rasal2 (RAS protein activator like 2)
- Uaca (uveal autoantigen with coiled-coil domains and ankyrin repeats)
- Yap1 (yes-associated protein 1)
- Trio (triple functional domain (PTPRF interacting))
- Rarb (retinoic acid receptor, beta)
- Ptprm (protein tyrosine phosphatase receptor type M)
- Fhip1a (FHF complex subunit HOOK interacting protein 1A)
- Vps13d (vacuolar protein sorting 13D)
- Fez2 (fasciculation and elongation protein zeta 2)
- Ahnak (AHNAK nucleoprotein)
- Asap1 (ArfGAP with SH3 domain, ankyrin repeat and PH domain1)
- Itga1 (integrin alpha 1)
- Nav2 (neuron navigator 2)
- Sorbs2 (sorbin and SH3 domain containing 2)
- Clic5 (chloride intracellular channel 5)
- Pdgfc (platelet-derived growth factor, C polypeptide)
- Stard13 (StAR related lipid transfer domain containing 13)
- Clip4 (CAP-GLY domain containing linker protein family, member 4)
- Pam (peptidylglycine alpha-amidating monooxygenase)
- Cald1 (caldesmon 1)
- Pde4b (phosphodiesterase 4B, cAMP specific)
- Tgfb2 (transforming growth factor, beta 2)
- Fat1 (FAT atypical cadherin 1)
- Spidr (scaffolding protein involved in DNA repair)
- Itgb1 (integrin beta 1 (fibronectin receptor beta))
- Arhgap29 (Rho GTPase activating protein 29)
- Sorcs2 (sortilin-related VPS10 domain containing receptor 2)
- Kif13a (kinesin family member 13A)
- Nek7 (NIMA (never in mitosis gene a)-related expressed kinase 7)
- Fhl2 (four and a half LIM domains 2)
- Dnmbp (dynamin binding protein)
- Tcf4 (transcription factor 4)
- Asap2 (ArfGAP with SH3 domain, ankyrin repeat and PH domain 2)
- Tln2 (talin 2)
- Svil (supervillin)
- Ube2h (ubiquitin-conjugating enzyme E2H)
- Ndst1 (N-deacetylase/N-sulfotransferase (heparan glucosaminyl) 1)
- Gulp1 (GULP, engulfment adaptor PTB domain containing 1)
- Rb1cc1 (RB1-inducible coiled-coil 1)
- Lamc1 (laminin, gamma 1)
- Sh3bp4 (SH3-domain binding protein 4)
- Msln (mesothelin)
- Tanc1 (tetratricopeptide repeat, ankyrin repeat and coiled-coil containing 1)
- Wwc2 (WW, C2 and coiled-coil domain containing 2)
- Ano6 (anoctamin 6)
- Rtn4 (reticulon 4)
- Maml2 (mastermind like transcriptional coactivator 2)
- Mical2 (microtubule associated monooxygenase, calponin and LIM domain containing 2)
- Sorbs1 (sorbin and SH3 domain containing 1)
- Dgkb (diacylglycerol kinase, beta)
- Smyd3 (SET and MYND domain containing 3)
- Qtman (queuosine-tRNA mannosyltransferase)
- Dst (dystonin)
- Lpp (LIM domain containing preferred translocation partner in lipoma)
- Pde4d (phosphodiesterase 4D, cAMP specific)
- Kdm4c (lysine (K)-specific demethylase 4C)
- Pbx1 (pre B cell leukemia homeobox 1)
- Iqschfp (Iqcj and Schip1 fusion protein)
- Ptpn14 (protein tyrosine phosphatase, non-receptor type 14)
- Tenm3 (teneurin transmembrane protein 3)
- Crim1 (cysteine rich transmembrane BMP regulator 1)
- Pard3b (par-3 family cell polarity regulator beta)
- Macf1 (microtubule-actin crosslinking factor 1)
- Arnt2 (aryl hydrocarbon receptor nuclear translocator 2)
- Hdac9 (histone deacetylase 9)
- Ctnna1 (catenin alpha 1)
- Sema3c (sema domain, immunoglobulin domain (Ig), short basic domain, secreted, (semaphorin) 3C)
- Pdlim5 (PDZ and LIM domain 5)
- Prune2 (prune homolog 2)
- Dlgap1 (DLG associated protein 1)
- Afap1 (actin filament associated protein 1)
- Apbb2 (amyloid beta precursor protein binding family B member 2)
- Adgrl2 (adhesion G protein-coupled receptor L2)
- Tacc1 (transforming, acidic coiled-coil containing protein 1)
- Frmd6 (FERM domain containing 6)
- Prkch (protein kinase C, eta)
- Sash1 (SAM and SH3 domain containing 1)
- Daam1 (dishevelled associated activator of morphogenesis 1)
- Mbnl1 (muscleblind like splicing regulator 1)
- Jcad (junctional cadherin 5 associated)
- Tgfbr3 (transforming growth factor, beta receptor III)
- Arhgap35 (Rho GTPase activating protein 35)
- Nrxn3 (neurexin III)
- Ank3 (ankyrin 3, epithelial)
- Ext1 (exostosin glycosyltransferase 1)
- Prickle2 (prickle planar cell polarity protein 2)
- Arhgap24 (Rho GTPase activating protein 24)
- Shroom3 (shroom family member 3)
- Sema3d (sema domain, immunoglobulin domain (Ig), short basic domain, secreted, (semaphorin) 3D)
- Rapgef2 (Rap guanine nucleotide exchange factor (GEF) 2)
- Gmds (GDP-mannose 4, 6-dehydratase)
- Eps8 (EGFR pathway substrate 8)
- Flnb (filamin, beta)
- Dlc1 (deleted in liver cancer 1)
